skeletal muscle thin filament assembly
Macaca mulatta, Gene Ontology annotations

The aggregation, arrangement and bonding together of proteins to form the actin-based thin filaments of myofibrils in skeletal muscle.

Identifier: GO:0030240
Parent terms: is a actin filament organization; part of skeletal myofibril assembly
Aspect: biological process
Evidence codes: IBA biological aspect of ancestor; IEA electronic annotation

Genes annotated directly (4):
- PROX1 (prospero homeobox 1): involved in, IEA
- TTN (titin): involved in, IEA
- LMOD3 (leiomodin 3): involved in, IEA
- ACTA1 (actin alpha 1, skeletal muscle): involved in, IBA; IEA
